# negative regulation of DNA repair (GO:0045738)

Organism: Homo sapiens
Source: miEAA, GO Annotations indirect mature

microRNAs (27):
hsa-let-7a-2-3p, hsa-let-7c-3p, hsa-let-7g-3p, hsa-miR-106b-3p, hsa-miR-1303, hsa-miR-15b-5p, hsa-miR-16-5p, hsa-miR-182-5p, hsa-miR-193b-3p, hsa-miR-196b-3p, hsa-miR-30c-5p, hsa-miR-30e-3p, hsa-miR-324-3p, hsa-miR-331-3p, hsa-miR-4282, hsa-miR-4477a, hsa-miR-4711-3p, hsa-miR-493-5p, hsa-miR-511-5p, hsa-miR-548m, hsa-miR-590-3p, hsa-miR-592, hsa-miR-615-3p, hsa-miR-6758-5p, hsa-miR-6830-3p,
hsa-miR-6844, hsa-miR-6856-5p
